Organism: Homo sapiens
Source: miEAA, NPInter mature

microRNAs (18):
- hsa-miR-221-3p
- hsa-miR-548b-3p
- hsa-miR-892b
- hsa-miR-548s
- hsa-miR-2278
- hsa-miR-4274
- hsa-miR-2110
- hsa-miR-499a-3p
- hsa-miR-1910-5p
- hsa-miR-934
- hsa-miR-578
- hsa-miR-222-3p
- hsa-miR-17-3p
- hsa-miR-139-3p
- hsa-miR-3183
- hsa-miR-4311
- hsa-miR-888-3p
- hsa-miR-664a-3p

microRNA set: ZNF337
